Organism: Homo sapiens
Source: Rat Genome Database disease ontology annotations
Evidence codes: IAGP association of genotype and phenotype

Genes annotated directly (1):
- VPS41 (VPS41 subunit of HOPS complex): IAGP from ClinVar; IAGP from OMIM; IAGP from ClinVar PMID:25741868

Disease: autosomal recessive spinocerebellar ataxia 29
An autosomal recessive cerebellar ataxia characterized by delayed motor development in early infancy followed by difficulty walking due to an ataxic gait or inability to walk, hypotonia, and variably impaired intellectual development that has material basis in homozygous or compound heterozygous mutation in the VPS41 gene on chromosome 7p14.
Identifier: DOID:0070410
Synonyms: Barakat-van Ham-Kaya syndrome; BAVAHAKA; NEDHCA; neurodevelopmental disorder with hypotonia and cerebellar ataxia; SCAR29
Parent terms: is a autosomal recessive cerebellar ataxia
